# monocarboxylic acid transmembrane transporter activity

Organism: Mus musculus
Source: Gene Ontology annotations
Aspect: molecular function
Evidence codes: IBA biological aspect of ancestor; IEA electronic annotation; ISO sequence orthology

Enables the transfer of monocarboxylic acids from one side of a membrane to the other. A monocarboxylic acid is an organic acid with one COOH group.

Genes annotated directly (8):
- Slc16a1 (solute carrier family 16 (monocarboxylic acid transporters), member 1): enables, IEA; ISO
- Slc6a12 (solute carrier family 6 (neurotransmitter transporter, betaine/GABA), member 12): enables, ISO
- Slco1a5 (solute carrier organic anion transporter family, member 1a5): enables, ISO
- Slc6a11 (solute carrier family 6 (neurotransmitter transporter, GABA), member 11): enables, IEA; ISO
- Slc16a3 (solute carrier family 16 (monocarboxylic acid transporters), member 3): enables, IEA
- Slc16a8 (solute carrier family 16 (monocarboxylic acid transporters), member 8): enables, IEA; IBA
- Slc16a7 (solute carrier family 16 (monocarboxylic acid transporters), member 7): enables, IEA
- Slc6a13 (solute carrier family 6 (neurotransmitter transporter, GABA), member 13): enables, IEA; ISO

Genes annotated directly: enables, IBA (7):
Slc16a13, Slc16a14, Slc16a9, Slc16a11, Slc16a5, Slc16a4, Slc16a6

Further genes annotated to more specific terms (39):
Abcc1, Abcd1, Abcd2, Abcd3, Abcd4, Abcg2, Cd36, Fabp1, Fabp2, Fabp3, Fabp4, Fabp5, Mfsd2a, Mpc1, Mpc2, Slc16a12, Slc17a5, Slc22a13, Slc22a19, Slc22a26, Slc22a27, Slc22a28, Slc22a29, Slc22a30, Slc25a35,
Slc26a6, Slc27a1, Slc27a2, Slc27a4, Slc27a5, Slc27a6, Slc2a1, Slc43a3, Slc5a12, Slc5a6, Slc5a8, Slc6a8, Tspo2, Ucp2

Identifier: GO:0008028
Parent terms: is a carboxylic acid transmembrane transporter activity
Child terms with annotated genes: creatine transmembrane transporter activity (4); lactate transmembrane transporter activity (5); uronic acid transmembrane transporter activity (1); biotin transmembrane transporter activity (3); pantothenate transmembrane transporter activity (1); fatty acid transmembrane transporter activity (27); formate transmembrane transporter activity (1); pyruvate transmembrane transporter activity (5); phosphoenolpyruvate transmembrane transporter activity (1); nicotinate transmembrane transporter activity (2); monocarboxylate:sodium symporter activity (4); 5-aminolevulinic acid transmembrane transporter activity (1)
